Factor: CDK9 (cyclin dependent kinase 9) (part 2 of 10)
Species: Homo sapiens
Database: GTRD 20.06
Method: at least one ChIP-seq meta-cluster of the factor in the promoter, -1000 to +100 bp from the transcription start site

Bound genes, continued:
IL6R, RETREG2, LEUTX, RNU1-5P, CTSL, AC108488.1, ENSG00000163156, GGT7, LUC7L3, GRIN2B, VWA3B, TSLP, AP000911.1, ARL10, SAG, PHF21A, ENSG00000220924, TEKT2, NR1H2, MIR6763, ENSG00000232296, KMO, AL022322.2, LINC02506, VKORC1L1,
PABPC4-AS1, SOCS6, ANKRD11, ZNF737, OR7E121P, MIR6771, TMC8, AC018946.1, RCL1, STK36, C12orf60, HOXB3, TGFB1, ENSG00000227953, PRCC, RSPH6A, AC074032.1, MVB12B, TBPL1, ENSG00000253111, ACVR2B-AS1, LMF2, ZUP1, ENSG00000226007, SELENOF,
CRIP1P3, ESRP1, AL354892.1, OTUD6B-AS1, ENSG00000279230, VTRNA1-3, COPB2-DT, ECHDC2, MFN2, AC137579.1, SMG7, PLPPR3, NR4A2, CHST13, COX16, AC142472.1, AC099567.1, TAGLN3, VPS11, SNORD45C, CHROMR, TYSND1, EEPD1, HDAC10, TRIM16L,
SOX7, WTAP, EOMES, GASK1A, WDR90, ADGRA3, AC106028.5, PMF1-BGLAP, ENSG00000249367, INSC, CYP2E1, CCDC14, ENSG00000254842, SLC4A7, LITAFD, AC093249.2, FCRL6, PLPP3, FHL1P1, CRYBG1-AS1, ENSG00000272269, XKR6, PLEKHH1, PMFBP1, GOLGA7,
H4C3, ENSG00000266155, ZNF23, AMZ2P1, TMEM121, RNA5SP406, AL161756.1, ARID1B, XRCC1, BASP1, GAL, ZNF75A, PRPS1, MYOF, ENSG00000203321, AC010969.1, ENSG00000170089, GRK4, EHD2, ENSG00000250349, AC139493.2, WDFY2, KIRREL1, NDUFB4, LINC01011,
TRMT13, PIK3CD, GPR6, ALKBH2, SUGT1P3, ENSG00000259826, AKTIP, ENSG00000232768, CEP162, ENSG00000232909, LBHD1, IGFBP4, INCENP, MILIP, XKR7, TPD52, SLC38A10, LARS1, ENSG00000244720, PCED1B-AS1, LINC01619, ENSG00000242001, ESAM-AS1, IGSF6, ZFX-AS1,
ENSG00000279273, ZBTB24, ENSG00000237451, KLHL14, ENSG00000253330, RN7SL525P, GRPEL1, AC084125.3, AP001099.1, TRPC4, BRSK1, POLR1H, ANKLE1, LTC4S, ENSG00000273537, LOC101929536, IL17A, ZCCHC9, SRM, ACHE, CRACR2A, ENSG00000261029, RAX2, ENSG00000234356, ENSG00000260900,
FOXK1, RASA3, COX6C, ENSG00000280248, MR1, MIR129-2, RNU6-1054P, FAM86GP, RYR3-DT, TNIP1, ZNF114, PPP1R11, COG5, FBXO17, ENSG00000257582, LINC02955, APC2, ZNF442, AC007513.1, BRCA1, GOT1-DT, TBC1D2, YDJC, ARL6IP4, ZNF780A,
ZNF780B, LINC02614, TOB1-AS1, GABBR1, ENSG00000257989, ACYP1, GLCE, ENSG00000217314, CELF2-AS2, CT55, ATG2A, CPNE9, ENSG00000267157, ENSG00000141979, ENSG00000253653, TRIM23, PIK3R5-DT, PRAC2, CNDP1, ESF1, ENSG00000254262, FGFR1, KLHL26, NAA35, ATP5PO,
TULP3, SELENOOLP, LINC01558, MIR205HG, DHX36, SNORD99, ENSG00000218586, TRAF7, ZNF503, ENSG00000234233, LOC101928532, ZZZ3, ENSG00000236677, MAP3K7CL, MT-TW, ENSG00000280168, RDH10-AS1, COPZ1, HHLA2, LINC02481, AC019257.2, OAT, KLF6, POLR3H, MAFG,
ENSG00000258230, ENSG00000267858, SMIM29, LRCH3, ENSG00000213999, UBE2R2-AS1, SNORD118, HCRTR1, AC135782.2, ENSG00000238755, SRRM4, EMB, AP003119.3, AL121672.3, ZNF91, C8G, SMARCE1, STYK1, AL359317.1, ENSG00000274547, LRRC61, CCR4, FGGY, FAM151B-DT, AC128709.3,
ENSG00000231137, DBNDD1, CHIC1, AC011495.3, DSTNP2, CICP28, ARF5, HSD17B12, FBXO5, GCLM, DOCK11, ZC3H18, ENSG00000260714, RPS11P4, MAFG-AS1, AC073657.1, LINC00327, AC007405.3, NIFKP1, ENSG00000269968, NUP205, TSPAN14, ENSG00000234535, ENSG00000279964, TRIO,
HIST1H3B, AL031432.1, ENSG00000251523, EIF3G, ENSG00000271654, B4GALT1-AS1, SOCS2, RNF157-AS1, ZNF730, PIP4K2C, BRMS1L, LURAP1L, CSPG4BP, UNC13D, IGHV3-37, SNHG26, PRSS3, PRRC1, KCNT2, QSOX1, SCAANT1, TMEM177, ENSG00000279584, ENSG00000186369, CSKMT,
GABARAP, UBE2E2-DT, PDGFA-DT, RASGEF1C, AFG2B, GLE1, SNHG8, ENSG00000279086, ATP6V1B1, ZBTB40, ENSG00000249669, LOC124904039, PPP2CA, AC005618.2, ENSG00000256591, HNRNPDL, MIR600HG, ENSG00000249494, ARPP19, DMRT2, ENSG00000240429, C17orf100, ENSG00000246560, VPS26B, AC099063.1,
DHRS4-AS1, TRBVB, LINC02240, ENSG00000280406, AC022144.1, ENSG00000228917, VPS13D, ACVR2B, AC011442.1, ENSG00000251440, ABHD15, FSTL3, NSRP1, NAALADL2, CD109, ENSG00000261461, YPEL4, GPNMB, SAMD3, TBXA2R, MTM1, RBM12B-DT, PLEKHM1, PLEKHA7, CEP43,
ENSG00000226445, HSCB, PAFAH1B3, ATP1A2, ENSG00000266865, SLC66A1, UBE4A, AC005736.2, TSPAN32, ERH, SMARCC1, PCDH10, ENSG00000231150, C1GALT1C1, MED24, FGF13, PIK3AP1, C6orf118, MTCL2, ZCCHC14, KAZALD1-DT, SKIDA1, FGF20, TEAD1, AC109462.3,
MSRB1, MIR4672, MINDY3, RNU5A-2P, FBXO28, ENSG00000223503, SYT17, FBXO43, AC139149.1, ENSG00000238286, DTD2, ENSG00000258197, RPL21P122, EHD3, ENSG00000205794, PTPRU, SNORD13, ZKSCAN3, SLF1, MAGED1, ENSG00000225632, AOC2, ENSG00000223508, KIR2DL3, HSPA2-AS1,
AP003306.2, XKR5, LYST, LENEP, LINC00539, TSACC, YWHAH, ENSG00000263366, NID2, STX17, ENSG00000238249, ENSG00000162840, PRDX2, NUDT7, PRDM6, ENSG00000275038, AC100793.2, MAGEA4, CC2D1A, ENSG00000225808, ENSG00000279459, RN7SKP286, MTA3, AC104758.2, AP000959.1,
ENSG00000198923, AL034548.1, WASHC5, SNIP1, CHMP2B, RNU6-230P, ARHGAP24, TNFSF14, B3GNT7, LIPA, COX7CP3, ADAM15, CBLL1-AS1, PTH2R, CCDC22, TMPRSS15, LRRC3B, EPHA5, TMEM132E, ENSG00000259635, SRRM2, MOS, TP53TG3GP, TDRKH-AS1, ZBED8,
ENSG00000274430, THOP1, LOC102723701, C11orf98, CRYBA2, LRRC34, C10orf88, NAMPT, RAB9A, CSAG1, ENSG00000241888, EMILIN1, CDKN2C, AC096745.2, TTC7B, BTBD10, RPL13AP11, MBNL3, NRIP2, LYPLA1, SRGAP2, STAU2-AS1, LINC01748, AP001062.1, LTBP4,
LOC105375342, CIITA, CLTA, CSE1L, RBX1, AL137798.1, DSCAM-AS1, PEX1, FBXW5, PPM1E, KLF1, MIR1203, RPL27A, ROCK1P1, NEK7, MUC3A, KHDC1-AS1, ENSG00000219930, SCHIP1, ENSG00000237279, ENSG00000270367, PODXL2, LOC101929488, RNF32-DT, ENSG00000184012,
ITGA3, AC024451.4, KCNJ4, IPCEF1, NT5DC3, SATB2, MRPL34, RIMKLB, ENSG00000255672, MYD88, ENSG00000279339, YIPF7, CSMD2, ENSG00000233396, RFWD3, AL450267.1, MAF1, ENSG00000279781, ECI1, AL357314.1, PHF23, MIR6819, PRKAA2, MRS2, ENSG00000279617,
AL160006.1, FAM43B, CACNA1H, TMED7, SLC22A14, TFAP2C, PASD1, AC023906.3, AHNAK, IQSEC2, ENSG00000254308, VIRMA-DT, AL138831.1, MAP3K20-AS1, TMED2, ENSG00000272710, ENSG00000271397, RBM11, LOC101927018, CNTN1, EXOG, ENSG00000229388, MCU, CCDC150, ENSG00000174403,
FLAD1, ATG16L2, SLC38A11, LINC01964, BBS12, SLC1A4, SOX5, ENSG00000223797, TMEM255A, DGUOK, PNN, GDF7, SRD5A1, ZNF783, WFIKKN2, ERC2, TRAPPC11, VPS52, KCNK9, TMEM154, ENSG00000268660, ICA1, AC091965.1, GNPNAT1, CCDC24,
HAND1, SCD, ADAT2, SH2D6, FXYD7, THEM4, CXCR3, ENSG00000253390, GTF2A2, AC093732.1, HS3ST3B1, RNU6-254P, DKK1, ZNF410, MIR3677, SMAD7, MRPS26, SAMSN1, ENSG00000255193, TP53I13, AL138812.1, TMEM161A, TCP1P3, TFAP2B, CYP1B1,
TRMT2B, MTRF1, PDE3B, ENSG00000215811, AC068831.6, ENSG00000259725, ENSG00000272822, MAPK9-DT, MAPK6, PITX3, OTUD5, DIRAS2, RN7SKP38, GSTP1, ENSG00000257221, AP000821.1, CCDC183-AS1, AC090607.5, FES, ENSG00000254333, SLC25A21, FOXB1, AVPR1B, AC104036.1, RIN2,
ENSG00000281873, ANKRD11-DT, MYL12A, ENSG00000064489, DNM1, TCF25, IGF2, P2RX7, ENSG00000267178, HS3ST2, P2RY12, VCP, SHARPIN, ENSG00000269473, SNX19, ADA, TCEAL9, PTPN5, RNU6ATAC, ENSG00000283619, AC099788.1, AP001157.1, CCDC77, MROH7, TAF15,
PAXIP1, LOC101927608, KRT6B, ENSG00000235994, BGLAP, AL691432.2, ALDH7A1, RN7SL774P, AC010205.1, AL139286.2, AL669970.2, CDIP1, STAG3, OCA2, PCDHGB5, TLCD5, ARFGAP3, ZNF230, RN7SKP49, FOXO1, EFNA4-EFNA3, CLN8, ENSG00000259717, COL2A1, UBE2Q2P1,
RAB34, ENSG00000281039, CLMP, KANK4, CAPN13, SBDSP1, AL590440.1, TGIF2-RAB5IF, LAX1, H3P13, PHKA1, XCR1, SIGLECL1, AL121761.1, ZNF354B, FXYD6, GJD2-DT, ENSG00000188002, IGLV2-8, CCDC175, AC117394.2, AC106820.4, MAD1L1, LOC124903037, AL355516.1,
PLK3, TMEM187, PCDHB14, CAVIN2, SPIDR, SLC2A6, ENSG00000250381, BCL2L2, ENSG00000255432, CRAMP1, ENSG00000255422, ZDHHC20, ZBED8L, GCC2, ENSG00000253893, IPO8, PNOC, PRSS51, CORO2A, ZFP28-DT, POLQ, CSF1, H2BC21, ACTN1-DT, RBM39P1,
ENSG00000275801, ENSG00000237265, GRIN2C, ENSG00000215177, UPK3BP1, ZNRF4, ENSG00000283253, ENSG00000267559, CDYL2, ENSG00000271340, SUGT1P1, MIR193A, ENSG00000232663, SHANK2-AS1, AC009093.2, ENSG00000282968, BTBD8, CHILL1, ENSG00000273988, SLC1A1, TLE6, MIR142HG, MIR4310, QRFPR, AC009495.3,
ZBTB44, CSGALNACT1, NET1, WDR45, ZNF768, RTL8A, FANCM, RHBDL3, RNF31, PACC1, ENSG00000250031, VTRNA1-1, SLC38A9, MIR1289-1, PNRC1-DT, GXYLT1P5, MARK2P18, ECH1, ENSG00000252139, TADA2B, MIR6802, CLEC20A, EFNB3, CPSF1, AC106900.1,
ZKSCAN2, C18orf54, PSMC1, LINC01508, VOPP1, PABPC1, ENSG00000226853, ENSG00000226435, ENSG00000244668, CC2D2B, AC106820.3, ENSG00000228372, AC090286.1, MASTL, AL117332.1, MTUS1, TGIF1, VCL, AC079684.1, AC008759.3, CHAF1B, BCAN-AS2, AL162497.1, CABP1, DYNLRB2,
AC022447.3, NATD1, LINC02285, ENSG00000237000, LANCL2, AC005609.5, CDK5RAP2, ZNF225, PAM16, ENSG00000271333, XKR8, ROR1, ZNF570, LHX8, MED13L, BUD13, ENSG00000237557, PCDHGB1, APOLTP, AC243773.1, C7orf57, NHLRC3, METTL2B, YY1, ENSG00000251396,
LSM8, TBCC, TAS1R2, ROBO4, REV3L, C1orf115, POLM, ENSG00000188707, LINC00254, SERPINF1, RNPS1, EIF6, ENSG00000256966, OVOL1-AS1, ENSG00000230244, ESM1, AF129075.2, ENSG00000226515, HOXC8, ASS1, NDRG4, G3BP1, ENSG00000215102, HS2ST1, DDX11L2,
AC104506.1, PPARA, SELENOK, ZNF85, ENSG00000256640, TMEM182, ARIH1, ROGDI, ENOPH1, ENSG00000283229, MTMR10, BPHL, RCAN1, OSTC, CALB2, RILP, SKI, AGAP1, CHRNB4, CX3CL1, EMC6, ENSG00000232057, RNU6-155P, AJ006995.1, SLC11A1,
ENSG00000251604, LINC01780, PPP1R26P1, SPECC1L-ADORA2A, ACOT13, LCN8, ENSG00000232445, ENSG00000146147, TIMM8A, ENSG00000214455, GTF2IP9, DDX43P2, SPAST, AC040977.1, MED31, SMCHD1, RDUR, CEP131, AL117335.1, AC078778.1, MPRIP, HSF2BP, PER3, AL355310.3, CALML4,
LIX1L-AS1, ENSG00000274864, INTS2, EBF3, AL034374.1, REM1, EI24, KARS1, GPD1L, AC020891.2, AC133550.3, EFEMP1, FLJ46284, AC005229.4, CDHR2, PRRG2, ZBED3-AS1, PDCD1, NME9, DR1, STARD9, JUND, NKAPD1, ENSG00000277809, GNAI2,
GTF2F1, AC069148.1, RELA, BAHCC1, PCBD2, AC005342.1, ALG1, RBM8A, IFT74, KCNF1, CPLX2, LOC124900268, ARHGDIA, SLC14A2, NLRP3, ENSG00000258611, TCEAL3, HIKESHI, IQSEC3P2, AL160004.1, ENSG00000276494, CHST14, RBBP4, TRIM67, BRD9P1,
ENSG00000249973, SRR, ZNF234, LOC100130357, KDM1A, RRAS2, PPP1R9B, SERTAD2, SPATC1L, AC008737.3, CLASP2, GRAMD2B, ASB2, ZIC2, UBE2V1P7, C9orf72, ELP1, ANKRD49P2, TRBV29-1, EOLA1-DT, LLGL2, OTOP1P1, AGBL2, ENSG00000235797, NF1,
ENSG00000263963, MIAT, C12orf76, PLS1, TAOK3, MIR5194, FBRS, LPIN2, ENSG00000277542, PELP1, ENSG00000272762, C22orf46P, FIG4, LINC02071, ZNF277, RNA5SP403, POTEH, NF1P6, FBP2, SRP14, ZBTB20-AS4, MOB3B, CCNI, LINC00642, ENTR1,
DEPDC1-AS1, RRP8, SELENOW, ZNF529-AS1, UPP2, ENSG00000280311, SCN1B, MFAP2, GALNT18, BNIP3P1, COA6-AS1, CTSK, NEUROG2-AS1, THAP1, FLT1, MS4A6A, TAPBP, PRKG2, KANSL1, SEC1P, TEX19, FEM1AP2, EPC1, CCDC136, LAMTOR3,
RNU6-739P, RASGRP4, HNRNPR, USP13, ZNF267, TOM1, FOXL2, MEIKIN, PFKFB4, ZNF561, MT-TM, ENSG00000226540, ARHGEF10L, PCDH9, ENSG00000268163, AKAP12, ETHE1, MGA, ENSG00000272476, GPR25, AC233992.3, TXLNA, IRX6, IGHV3-64D, DNAI3,
AC008443.4, ENSG00000279611, KC6, MIR548K, ACTN4, SAMD8, ATP2A1-AS1, SMIM30, COL4A2, ATP2B1-AS1, LINC00472, FHL2, SLC25A46, OSBPL7, PNN-AS1, MINAR1, ZGRF1, AC138512.1, NR4A3, RAB3IP, DPH7, MIR584, ZFAND1, ZKSCAN1, DDIT4-AS1,
AC009097.4, MIR23B, LGI4, SBNO1, BECN1, BIRC2, RBMS3, PTH1R, ENSG00000203706, AP001062.2, MIIP, TP53I11, DACT3, PFKFB3-AS1, ENSG00000254687, SLC35E1, ENSG00000276670, RNU6-409P, CDK2AP2, TNNT2, LCN10, LMAN1, ADAP2, ADCYAP1, LONRF1,
LHPP, AC073610.2, EIF2S2, ATP6V1D, ENSG00000206549, C1orf122, VPS16, IGSF1, CREB3L4, FAM171A2, NUDT8, CBLN4, CFTR, SDHAF4, MTLN, ENSG00000270876, ABHD6, CLINT1, THAP10, BCL2, PLXDC1, FAM217A, HLA-DQB1, SPTBN1, MIR8071-2,
AC116025.2, ZNF77, ABCA3, RPS15AP29, SNORA70G, PLCH1, MIR3187, ENSG00000250243, TFAP2E-AS1, ZNF331, ENSG00000269321, MIR3196, RNF19B, AFF1, DEFB1, OR52H2P, RNA5SP62, LINC01144, SPI1, EPHB3, LOC100287856, BCKDHB, ANKRD20A5P, LNX1, AC078929.1,
AC138466.3, ENSG00000248767, NPFFR1, MIR6726, ACAT2, EIF3K, DNMT3A, LINC00917, TMEM243, BUD23, ADGRL4, AC025539.1, ENSG00000279581, LRRC28, PI4K2A, IGF1, ERCC6L, ADAMTS2, PDCD2P1, COPRS, SHOC2, PLAG1P1, GGACT, MT2A, HNRNPA1,
SMOC1, SNRPFP4, ARNT2-DT, SLC25A52, TBC1D12, MIER2, CEP295, ENSG00000228015, ENSG00000240063, SLC16A11, ENSG00000260275, GFRA1, MESP2, SNRNP35, MAP4K3, ENSG00000221406, SAE1, WDR3, ZNF217, AL358472.4, OR10B1P, ENSG00000252719, TEX48, ADRA2B, LINC02944,
TRPC4AP, RWDD2B, SERPINB1, MIR4537, CALHM5, CEBPA-DT, TTC33, PDC-AS1, AC122710.1, DOCK7-DT, AC027601.3, EEA1, NECTIN1-AS1, RNU2-2, NRCAM, CSRP2, SAP30BP, OCLN, AC008154.1, LAMA4, NSMAF, RBP4, LDHA, ENSG00000225807, CNNM4,
CDC20, UPK3A, ENSG00000205622, LOC100419318, ENSG00000259239, EDIL3, RGS19, CHAMP1, HOXB7, LOC391713, ENSG00000217004, AC005944.1, METTL14, SMPD4BP, EME2, ENSG00000274605, DNAH8, RPS15AP39, PTBP2, KATNAL1, AC009812.1, PSEN1, GLRA1, AMPD1, AL359710.1,
RAB11FIP2, LINC00112, ZNF263, DCP1B, GPS2P2, ZDHHC11, LOC284798, LOC729532, ZNF212, MTMR2, FYRD1, LOC100128939, PDZK1IP1, ENSG00000275348, THOC7, ENSG00000166848, DDX11L17, IGLVV-66, SCAMP4, IL2RB, ENSG00000225727, TMX2-CTNND1, ENSG00000278862, ENSG00000213594, NDRG1,
ANKRD53, MAP7D1, RCC2, IL10, ENSG00000270316, ENSG00000229106, TUBG2, AMER1, ENSG00000231561, INSIG1-DT, XPOTP1, EARS2, ENSG00000232824, RNU1-134P, ENSG00000226074, ISOC2, MKX, ZNF391, ENSG00000259641, CNRIP1, HIBCH, ENSG00000234800, SNORD115-26, ENSG00000267314, ENSG00000227775,
GLRA3, CD99L2, ENSG00000273025, RHPN1, ENSG00000232185, SLC25A17, ENSG00000281808, STMP1, AC140725.1, ENSG00000255585, DUSP7, ENSG00000259984, CCER2, SNORA63, SET, AC002368.1, HEY2, AC138466.1, AC127024.2, MCTP2, ABCG2, LOC124900589, ANXA2R, ENSG00000234355, GH1,
TEX10, KLHL42, SEC22C, INTU, DNAJB1, PRR14L, ENSG00000237417, ADAMTS7P4, LINC03062, TRGV1, CECR2, AL590666.3, COX7C, TPBG, ATP6V1G2-DDX39B, ALDH1A3, ZRSR2P1, AC025257.1, DUS1L, NABP1, SELENOT, HCST, RPS18, PCNX4-DT, SNORA24B,
ENSG00000267140, TRHDE, KLHL10, ST3GAL2, SERHL2, MDGA1, ENSG00000226944, TSC22D3, CENPF, ENSG00000273062, SELENOO, ZNF70, SNORA13, NMT2, NAA50, OPLAH, ZNF84-DT, PPAN, NCOA2, ENSG00000254294, KRT8, SHC4, BOLA3-DT, CARD16, RN7SKP80,
CALHM6, HSPA13, ENSG00000260669, MYH11, ABCC8, RPL7L1P16, HAP1, ENSG00000174977, HIPK2, TAF1, LIG1, USP6, ENSG00000221990, U7, ENSG00000253172, ATXN7L2, CNTNAP2, AC099541.1, DYNC2LI1, TMEM191B, LOC124903750, MATN4, C1orf174, AC027290.1, RBM12,
MICOS10, TNFRSF19, LOC110467523, ENSG00000266013, NRXN1-DT, MIR212, ENSG00000280242, RRP15, ACTR3, ASTL, AC026458.2, ATP6V1G2, KIF1B, EMSY-DT, LOC101928994, TRGJP1, AC008937.1, DRC3, ENSG00000229221, PLEKHB2, COQ9, PGLYRP2, GLP1R, AC011726.3, SNORD52,
RNU4ATAC2P, RGL1, CKB, SNX17, VPS39, AC018553.1, TMEM234, SSBL5P, TNRC6B, RNU7-7P, TOMM40P4, MT-ND4L, ROS1, BPTF, SERF2, SAILR, AC021087.4, GMFG, PUDP, CSPG4P13, MRPL18, ANKRD30BL, AC095057.2, VBP1, DRC7,
ENSG00000258125, ENSG00000257674, SFT2D2, TMEM185B, ABCF1, ZNF41, ENSG00000228737, ENSG00000234832, CD47, ATP8B4, PLPP5, SSR4, LL22NC01-81G9.3, MIR1208, ENSG00000253582, ENSG00000254779, ZBTB1, C20orf96, MCEE, MDC1, MRFAP1L2, CCK, ETNK2, NMNAT2, WDR19,
PRXL2A, TAMALIN, TNFRSF12A, ACSS1, CEACAM6, MYDGF, GCSAML, GFM2, ENSG00000280262, AC009309.1, ENSG00000232104, MIR1185-2, BSPRY, PRELID3BP11, SGTB, MIR34AHG, TOMM5, NAP1L2, PRANCR, TMX4, MPP7, APOL1, ENSG00000276873, MIR6816, GAGE13,
MYCBP2-AS2, NAPRT, ZNF766, CSTF2T, APBA1, CCDC8, CD200, CES2, SLC26A11, ENSG00000151067, GALT, ENSG00000279879, RNF126, MTHFD2, PSD, DCHS2, CRIPT, CYP4V2, ENSG00000227706, AC127894.1, STAG1-DT, ENSG00000272135, AXDND1, CATSPER2, FAM32A,
RFX1, PLD1, C1R, CNIH1, PTAR1, PCSK4, DCP2, OTUB1, CDH4-AS2, SNORD25, MSH5-SAPCD1, PRRX2-AS1, AC007728.3, ENSG00000277694, SPINT1-AS1, CIRSR, ENSG00000233313, ENSG00000280302, ENSG00000226212, ENSG00000272933, C9orf153, TMEM150A, RAB13, PEPD, PSKH1,
MAN1C1, LOC105375050, RNU6-477P, PTGR3, ENSG00000261915, ENSG00000273341, MOV10L1, NCAPG, ADAM12, AC090912.1, ENSG00000259632, FBXL7, RBM25, TPTEP1, RPP30, BAZ1B, GLIPR1L1, ENSG00000226440, AL354919.2, TSPAN3, RINL, POLE4, CNOT12, ABCC11, IGHV4-4,
LHX1-DT, ENSG00000280225, MINCR, DYSF, OR4K11P, FBXO48, CDC42BPA, GON4L, ENSG00000255121, ENSG00000224093, MIR548J, MUC6, TGFBRAP1, KIFBP, SUGT1P4-STRA6LP-CCDC180, TFEB, ZNF814, AC016737.2, GOLGB1, AL160291.1, CTAGE7P, PIN1-DT, EYA1, ZNF671, RPL32P27,
ENSG00000250256, HMGN3, ENSG00000279179, LOC100287290, PLXNC1, IGHV4-34, TMEM267, RDH8, ENSG00000227540, ACER1, ENSG00000245385, PTPN23, DISC1, USP14, AC103681.2, IFITM3, CTAGE13P, AC007731.3, ARF6, CHRDL1, SH3PXD2A-AS1, MRPS9, TMPRSS4, LINC01876, ENTPD1-AS1,
WIPI1, MIR3153, SLIT1, SPSB1, ENSG00000259319, ENSG00000250576, HLA-G, CACNA1G, PGAM5, ENSG00000261197, GAS1RR, GRID1, ENSG00000269961, IFT81, LOC100422418, DKK2, GALNT12, ENSG00000172014, PNCK, PCDH8, ESRRA, TBC1D22A, CCL22, AL449266.1, RFXAP,
STAT2, RNA5SP321, ENSG00000233387, ARHGAP5, FKBP9, CPLX3, EVI2B, IL6R-AS1, TM7SF2, FOXL1, PCDHGA2, PLVAP, XPOT, ST13P17, MFN1, HDHD5, TSTD3, MET, MYOCD, TRAPPC5, ITGA9-AS1, CSAG4, AKNA, AC011462.2, PMS1,
SNHG10, LOC101928499, RNU6-878P, ANKRD54, MTHFD2P2, RAMP1, DPY30, UGT3A2, TRMT10B, NKD2, MAFA, RETNLB, LOC124900476, SLC2A13, LINC01271, JAKMIP2, KCNAB2, LOC105379030, ENSG00000214433, DNAJA4-DT, VARS2, MPO, ZBTB7C, TBC1D30, RPS29P10,
ARRDC4, MIR1180, BCAS3, AC011461.1, ERGIC1, LINC00886, NPAS4, LINC02223, AC103858.1, ENSG00000270652, NUP35, RNVU1-3, ODAD1, ENSG00000259337, ENSG00000262583, WDR7, HADHA, NDUFA6-DT, MAB21L1, RPL4P1, TLN1, SCARNA12, PPP1R36, AC007493.2, NAIF1,
RNA5SP478, ADGB-DT, HHAT, LRRK2, ZNF223, ENSG00000233170, CEBPB, NR2C1, NEBL, PLGRKT, PCSK1N, LY6K, SHROOM2, ALKBH8, LRP11-AS1, BICDL2, AC006213.2, GAREM2, AC083841.3, NEK11, MCOLN2, PRSS27, ENSG00000260521, PGM2L1, SDC2,
DLGAP1-AS6, RNU6-1013P, FAM218A, MAF, SEMA6A-AS2, PNKP, LAMP5-AS1, MAP3K20, ENSG00000266955, RN7SL647P, MIR762HG, ENSG00000262831, DSG2, RN7SL454P, COG7, DYNC2H1, LOC101927413, ARHGEF12, AC126773.6, SSU72, ENSG00000230039, MIR6815, CEP135, GOLGA8M, RACK1,
ENSG00000227073, CREBBP, LTB, ENSG00000272994, PLBD2, KISS1, MIR4421, DNASE1L3, RHOH, KCNC1, EPB41, RBM6, ASH1L, CSNK1G3, MSL2, H4C2, TTLL2, SMG1, AC026688.2, ABCA9-AS1, ENSG00000234193, NAPG, CBY1, KRT18, C3orf86P,
RNLS, STX5-DT, PM20D1, C3orf85, THRA, ZNF771, CLDN23, TPRA1, ZCCHC10, SHE, SLC66A3, ENSG00000270084, EGOT, TOPORS, TTC23-AS1, ERICH3, ENSG00000228590, PES1, IMPA2, ENSG00000281769, MYH15, ENSG00000268864, ATG16L1, SMPD4P1, FLOT1,
VN1R28P, AP002433.1, ARHGEF17, ASB13, TBX21, PRSS47P, HIC1, ENSG00000255050, PPP1R7, SMUG1, ENSG00000228938, PRSS36, ALOX12B, DDX31, LCA5, TIMM23, BAIAP2, CATSPERD, NCOA3, RPS2, REEP5, AC008641.1, DSC3, AL022323.3, BUB1B,
RN7SKP22, ENSG00000280140, SPATC1, MB, MSLN, CCL5-AS1, C1orf21-DT, AIF1, TADA2A, TMEM150C, WASHC2FP, ZNF564, ZNF8-DT, RPL35AP26, AL138895.1, MPND, RPS6KC1, H2AC16, NAE1, ENSG00000228543, CD36, ENSG00000256100, PPP2R5C, AL158211.2, NUDT10,
FARSA, MIR149, MRGPRX2, RANBP2, LANCL3, ENSG00000262879, AC022182.1, CDH4, ENSG00000198948, ENSG00000280987, TSSK3, PINX1, LINC00339, RNA5SP87, HLA-B, STEAP4, MAP3K6, CAPN6, NKX2-3, GVQW3, RIPK4, PACSIN1, GNA15-DT, MON2, LINC02453,
ZSWIM3, TJP2, STX16, TMCO2, ENSG00000256843, GPR156, PIK3IP1, PHF11, AC008280.3, AKT1, GSK3B-DT, LINC01419, ENSG00000250522, AC096586.2, SLC5A2, BBS7, SLC6A15, ENSG00000236779, AC002091.1, CXCL12, SOCS4, TYK2, ATP5F1E, AL691420.1, TMEM192,
SLC7A1, ENSG00000263125, ZDHHC2, MMP1, PLA2G4B, CEACAM19, PLPPR1, ITM2A, XXYLT1, HYCC1, HEMGN, PKD1, ENSG00000235910, ACBD4, MIR183, SLC17A1, DPP7, AL020997.2, MRPL27, TRBJ1-5, RPL19, RPL21P43, MIR599, DSC2, SLC18B1,
ATP6V1A, KIF3B, APPL2, MED14, ENSG00000256987, AC020907.4, LINC01485, NNT, PREPL, ZMYND8, ENSG00000274347, PRSS56, ONECUT1, SNORA63E, NCOA4, EXD2, NEIL1, RHOBTB2, LINC02104, NFAT5, NSUN2, LOC105370047, TNXB, DENND5A, LAMB3,
SYNRG, EOLA1, TM9SF2, SLMAP, CRIP2, UBR2, TRMT61B, TMEM200A, PLSCR3, RTP4, TNS2-AS1, IL12RB1, ENSG00000262962, C1GALT1C1L, ZNF776, LHFPL2, ZNF664, DOCK5, ENSG00000234819, ENSG00000257935, UPF3A, INO80B-WBP1, ANAPC15, FMN1, ENSG00000283669,
LRRN1, SOX30, ACIN1, AC008735.2, LOC124900316, MSL3, LINC01728, DDX39B, ENSG00000281348, SNORA71D, NLRP14, KATNBL1, LINC03143, DLX5, LINC02731, MAML2, PAICS, RARG, AGFG1, AC027601.4, ENSG00000244619, ENSG00000120341, RNU12, SNHG29, ENSG00000270421,
ZNF580, IRX3, TBX20, AP000777.1, DPP10-AS1, ENSG00000270200, STRN4, DDB1, ENSG00000244479, PCDHB2, HAL, SNORD104, PACRGL, ZNF483, FEM1A, PLD6, EOLA2, HSD17B14, TMEM18, FAM81A, IL2, LY6G5B, TOLLIP-DT, CARF, LOC107985020,
ARHGEF39, PEX7, ALKBH6, AC078962.2, HNRNPA3, LOC105376060, SAV1, ENSG00000279673, WNT9A, PLAGL1, AL021408.1, CDK20, LRP1B, UTP11, SNORA16A, AC011603.3, SLC35A5, TTC28-AS1, AC138028.4, AC020913.1, HPN-AS1, DYNC1H1, ZNF252P-AS1, AC006581.1, GRHL2-DT,
ZNF583, RN7SKP57, LINC01635, AL138900.2, DDX18, ENSG00000252337, CDC50A, B4GALNT1, MXD3, KCTD14, DBF4B, HMG20A, RN7SKP276, CEP83-DT, ENSG00000232546, HMBS, CYTH3, ENSG00000274114, CAND2, AC243547.2, MORN2, ENSG00000233047, PABPC5, PRPF4, ASPH,
SLC25A43, ENSG00000275871, GPC5, RMND5A, POU4F3, SNX9, AC009127.1, SUGP1, LENG1, PIP5K1B, PCDHB9, AC015631.1, RNU7-110P, UBA3, INPP5F, ZNF501, SFXN3, ENSG00000239408, MAP3K10, UTP18, ZNHIT3, AC126763.1, SRD5A3-AS1, ENSG00000280571, HECTD4,
LOX, SBF1P1, P2RX4, RAD51-AS1, LINC02072, ABRAXAS2, OVOL3, IGLV3-25, SGK1, RAMP2, CHD9NB, PLXNB1, DPEP2, INPPL1, S100A12, TRPV1, WNK2, ENSG00000269495, CARHSP1-DT, UBA7, SLC25A28, SELENOS, HOXC5, TFR2, AC104365.3,
RNA5SP382, TBC1D20, MIR4477A, ENSG00000259363, PAXBP1-AS1, COL9A3, AC113391.1, LITATS1, PIGG, CYP2B6, CTSF, ENSG00000277568, SMARCAD1-DT, MIR4740, RPL7P17, FGD5P1, SUN1, GPR137C, AC084125.1, TUBGCP5, GPRASP3, TRCR1, ENSG00000255838, EFCAB9, PGAP4,
TG, TRBV22-1, MUC21, KDELR1, AL136307.1, LYNX1, RPL36A, MGAT4A, DEPDC5, ENSG00000226043, FRMD4A, LDOC1, TIGD7, GTF2E1, OSMR, THUMPD1, LOC124904701, RPL36P12, LOC124904434, APH1B, LANCL1, AL135924.2, TBC1D31, PRKAR1B, CRPPA,
ENSG00000267779, ITFG2, ENSG00000225506, PARD6A, HAVCR2, ISM2, AARS2, BAZ1A, CDC20B, MAGI3, TCEAL2, ENSG00000232600, OSR2, ULK1, FRA10AC1, TRAF1, MIER3, SPOPL, AL139246.5, UNKL-AS1, TRAPPC6A, SNAP29, C1orf146, ZNF875, AOX2P,
LOC105372155, SNORD17, TSPAN13, SNORA18, AC243829.2, AC005999.1, ENSG00000234350, ENSG00000224467, NPR1, ZNF398, RPSAP18, DBI, KAT2B, RRM1, ENSG00000228903, GRIA4, DNALI1, IGLV3-21, FAM133B, UBE3B, ENSG00000243023, ENSG00000213888, HAS2-AS1, CERKL, LINC01585,
HSD52, ENSG00000279446, F3, IGLV2-23, CABLES2, LOC730098, CTSC, ENSG00000280215, AP005264.1, TMBIM4, ENSG00000280148, PPIAP56, TSPAN31, CFAP70, ENSG00000276229, AGPAT2, TTC1, ZNF674-AS1, UBTF, TLL2, LINC01128, TOMM70, SAP30L, FAM120AOS, CHD2,
POMGNT2, ZNF473, SMAD3-AS1, AC011899.3, OSBPL6, ZDHHC8BP, PLCXD1, SPATA12, ENSG00000246877, AL049552.1, ENSG00000258793, COA4, TSPAN5, AC016745.2, ENSG00000237757, NHP2, RPL36AP47, RASEF, ENSG00000178130, RNU1-88P, IRF2BPL, ALDH3A2, ENSG00000226954, ENSG00000249776, ENSG00000269749,
ABCC10, RNA5SP41, KRT86, USP34-DT, CSDC2, MACC1, TRBV4-2, SGSM1, SNORA17A, ADGRA2, C17orf75, AC243960.3, NDST2, AC012615.1, STIM1-AS1, FRY, LCMT1-AS1, GPHRA, RNU1-22P, ENSG00000265136, PHOX2B, RASA1, KIFC1, NR2F1, CKAP5,
WDR36, H3C10, ENSG00000224458, MIR1244-2, IRX4, GNA13, TMEM33, GDNF, MID2, ENSG00000259171, CORIN, MCL1, SSUH2, GSTCD, AL359397.1, AC022146.2, ENSG00000228976, CHIC2, KCNC4, VAMP7, DMTF1-AS1, CTSS, NONO, EFHC2, EEF1A1P45,
AP002770.1, AL160313.1, ZPLD1, ENSG00000255749, TM9SF3, RNA5SP349, AC026691.1, IRAK4, SLA, ADRB1, ENSG00000256902, UBQLN4, SIM2, ENSG00000270604, SPMIP4, TP73, ZNF358, AL354836.1, AC134312.1, ITGAX, NDUFA3, AC020978.5, IL12RB2, RIMS4, RALGAPA2,
TDRD9, SLC34A3, GRK6, TTK, FGFR3, STOX2, BMP8A, TGOLN2, CRIM1-DT, TEX35, RPL11, GAPDHP49, NSG2, MIR5588, DPEP3, SEMA6D, ENSG00000176998, CAST, GPR199P, ENSG00000279766, IRGQ, HES2, FBXO44, SDE2, SLC12A4,
ENSG00000280387, ENSG00000274647, ENSG00000266086, VPS51, RRP12, AL359094.2, FAM114A1, FBN1, DYNLRB1, TEAD2, SLC25A45, MPPED2, LINC01446, LRIG3-DT, MUC13, FHOD3, H2AC9P, C1QTNF12, RPL4P4, CEP128, ACTR5, BBS5, NR2F6, AC009686.2, VDR,
RNU6-1278P, AC087500.2, SYT5, MIR1-1HG, HIRA, CARNMT1, HLA-H, RNY3P12, APOBR, CTBP1, PRTN3, ENSG00000245694, MKLN1-AS, PODN, PRKAB2, AC005614.1, ENSG00000268400, ADAM17, UGDH, UBXN8, TK1, NTNG1, ORC5, F7, AC084018.2,
APEH, SLCO2B1, RPL18P12, IGLV3-32, JPT1, TLX2, ENSG00000258694, CFAP298-TCP10L, LINC02026, AC243960.1, FDXR, EMC9, AC016831.1, AL162412.1, RUNX2, SEPTIN2, ANAPC1, IMPACT, LINC02199, TNFRSF10A-DT, SNHG7, DACH1, PGAP2, AC106799.1, GNPDA2,
KMT2D, ZNF717, CAT, EMX2, TXN2, SPOCD1, GJB3, HSP90AA1, ZNF229, B3GALT5, OSCP1, C12orf74, SLC9A3-OT1, MAGEA1, RN7SL793P, GALNT3, AC019254.1, U62317.1, MTHFD1, RPL23AP82, UQCRB-AS1, NOTCH2, TUBA1C, MAP4K4, AC092803.1,
AL022324.3, DSCR9, ARID4B, TAB2, ABHD2, ITGA8, HSPB8, PAK4, ZNF613, HLCS, NOP10, LINC02552, AC009102.2, TMEM151B, AL844908.1, RPUSD2, MYH9-DT, ENSG00000224187, RNU6-8, ABCA6, HEATR5A, LOC100130331, ENSG00000186448, H2AC6, QSER1,
AL596442.2, ENSG00000229961, ANXA6, TIGD2, OASL, POLD4, DLGAP2, MTRES1, IL11RA, LOC102723324, AC092807.3, RBM38, HLX, EVL, RPL6, SPRING1, LCN9, MPZL1, RARB, RHOU, NBPF26, FBXO4, SDHAP2, POFUT2, AC105265.4
